Organism: Homo sapiens
Source: ChIP-Atlas target genes
Method: ChIP-seq peaks within 1 kb of the transcription start site, averaged over public experiments; at most 1,000 genes are listed

Genes ranked by mean peak score (1000):
SPOP TMEM98 TCF7L1 SURF6 WDTC1 SIRT4 TATDN3 NSL1 WDR74 FAM162A MIX23 RNF217 LARS1 SWI5 GOLGA2 UBE2E1 PTP4A1 CDHR2 ARL14EP PCDH1 DUSP6 ASXL3 FBXO27 ARL17B ARL17A
JADE2 CHRNA7 RUFY2 PHACTR4 CNIH3 LYPLA2 ARID3B MDM2 DLGAP4 TOMM5 PRR14 EGR2 HOXA11 SRI TOX4 RAB2B ZNF184 EXO1 USP49 TCF7 RNF19B NRL DCAF11 KPNA5 TSLIG1
RBBP4 GRK5 ZNF566 TRIP10 GPR108 IGSF21 SMAD7 PPIH GPC6 MRPL39 NR4A3 EIF1AD BANF1 PTCH1 ZNF829 ZNF568 FYN TRIM39 ESRRA SEPTIN7 NOL11 ETV4 HTR3A PCOLCE2 ADGRG1
TTC17 ZNF529 ZNF382 POLG SRCAP LOC730183 CYB5R3 UBE2QL1 PDSS1 GRIK3 TMEM248 SLC1A5 GPR137 SNTB1 E2F8 CHD1L SLC75A1 B4GALT7 CNOT6 IFNAR1 EPB41L1 DHRS13 NR2F1 ARHGAP28 RAB27A
SLC35A1 RPN1 CCL28 KRABD4 ABCA3 HOXA3 LETM2 CPN2 AP1S2 KIAA0319 SH2B1 RAD52 CASC3 TDRKH PDK2 GLCE PAFAH1B2 KCNN1 LPCAT3 PAXBP1 MED27 TBC1D30 SPG21 NEO1 SNCA
TBP PSMB1 PITPNA RPL18A EPHA2 ATL1 BTN3A2 PES1 VGLL4 WIPF2 TMEM167B TENT5C RERG HSBP1L1 FAAP20 FRMD1 BCL2L11 PLPBP SLC25A22 COA7 P4HA1 SOCS2 ELAC2 GALNT10 ZNF674
TBC1D9 WSCD1 GBA1 TRAPPC12 CHCHD3 AK4 PMEPA1 TRIB1 PGAP4 SDHD DCAF1 NLGN1 P3H3 NIPA1 DPF1 MARCHF9 USF3 GCDH ELFN2 ZCCHC7 RABGEF1 GUK1 RNF138 RNASE4 ANG
SQSTM1 C10orf143 UBXN1 DNA2 SMAP2 PAM EIF3L APLP2 ANKRD54 CIC DYNLRB1 AIG1 PNLIPRP1 ZNF526 DEDD2 CEP55 SET LINS1 HSPG2 ASB7 POT1 SAMD13 ZNF473 VRK3 FBN2
DOCK8 H4C3 BRD4 TCTN1 COQ8A STAT6 SPDYE14 SPDYE10 CARS2 EPHA5 H4C1 NR4A2 NBN HOXB4 PLA2G7 DPYSL3 TMEM126B DLG2 EIF3CL EIF3C TSHZ2 PSME3 HMGA2 HMCN1 RAB5B
TXNRD3 KAT6B SQOR ATP2B4 TIMM44 PDE8A NUDT17 SELPLG CAMKK1 PARK7 MDGA1 NPR1 TMSB10 CASP7 WHR1 DXO WASHC1 RAP1GAP2 HECTD4 NME6 SIMC1 ZNF573 PPP1R37 SBNO1 TTC3
PIGP ZNF292 PTPRU PACC1 SLC25A17 TMEM242 TMED5 CCDC18 BSN CDC37 ACSL3 DSTYK CDKN1A SYT14 PDCD6 NUP85 SNF8 MAFF CORO1C ARG2 UMAD1 DGCR2 ITPRIP BHLHE41 SLC45A2
ADAMTS10 PARP2 WRN PURG COA6 HES1 AJUBA POLR2J3 GDPD1 NUMBL ERV3-1-ZNF117 ERV3-1 HOMER1 FNIP1 UBALD1 TCP10L PRRT1 PPT2 NUF2 FRAS1 CHST15 ZNF383 MNMIP1 KCND3 TUBGCP6
DEPDC1B KIFBP BRWD1 ACBD5 TOPORS BCL9 ANP32A PTPN23 UQCC2 ASF1B SNRPE PTPRK PRRT4 USP14 ECE1 MLLT3 FHL1 KAT2B MECOM ZNF790 ZNF345 KLK10 GPR176 CALCOCO1 LHX9
COL5A3 DHCR24 ZFYVE1 COQ8B ADA FUT1 RNF150 WASF2 BCL11B ACBD6 DOCK5 CYP4F11 C11orf96 LRFN2 ENTREP3 ADAM10 TTC1 RAPGEF5 DYNC1LI1 NCAM1 FAM163B CHST8 KHSRP FOXP1 FAF1
GREM2 HOXB13 CDK8 ZFYVE9 ULBP1 TPR SERPINI1 PDCD10 ODR4 ZCCHC8 SEPTIN9 IL17F RABGAP1L RNF43 ASXL1 LLPH EIF4ENIF1 PAFAH2 MVK TTI2 DEDD SS18L2 SEC22C TMEM100 CHST3
AFF1 NRDE2 ANP32E TIMM9 KIAA0586 ELF2 RAD51 TMEM164 TUT7 TTC28 HIP1 MED21 LGMN ITGB3BP EFCAB7 PVRIG MFN1 MAGI1 RAPGEF2 TBC1D19 ZNF565 ZNF146 TOMM20 DMKN LRP6
NR2E1 FAM24B RAI14 ATAD2 RCC1 PARP8 NCOA6 TMEM218 WDR89 CACNA1G CNOT6L RNF145 TAF1A RPS29 CALCOCO2 RNF220 TNFAIP8 SEPTIN6 RMDN3 PSMD9 HPD MTERF2 TEX19 OBSL1 INHA
TRADD FBXL8 DDX41 TMEM151A SLC35D1 MTF2 LRRC75B FRMD8 ZNF250 LRP2 HNRNPH2 RHNO1 FOXM1 ATE1 KIF20A BRD8 RRAGC SPAG9 RAB7B NEIL3 ZNF548 SYTL1 PRMT9 NFIX GFRA1
CORO7-PAM16 CORO7 SLIT1 VCPIP1 FRMD5 CEP192 C8orf44-SGK3 TTC39A TBL1X ZNF570 ZNF569 POLR3G MBLAC2 ZNF181 PGRMC1 BMI1 FHIP1A TAF2 SPTBN4 DDX3X BLVRB LMTK3 CEP162 MEIS2 FARSA
MTRES1 ZBTB37 EIF3J NOTCH2NLC ALAD GRB10 DLL3 CEMP1 PPA2 STOML1 EIPR1 CCN2 AASDH ZNF420 CDIP1 PTPRZ1 ZNF546 OTULIN ERAP1 TSACC CCT3 SEMA3C ERCC1 CFAP418 C2CD2
DUS3L PACSIN2 HOXA9 ERLIN2 SUCLA2 COQ3 DNAJC10 BRPF1 TPRA1 PCBD2 MCM2 MAGI2 CDC6 METTL8 DCAF17 CTNNA1 VANGL1 OPN4 ADPGK TFDP1 RASGRP2 PIH1D1 ARHGAP24 SLC24A1 ISLR
INTS14 SLC39A6 PRDM6 COXFA4L2 ZNF821 SEMA6A TLX3 SFSWAP ESD SMN2 SMN1 PPP3CA CD2BP2 CDK5RAP1 CCDC28A ZNF260 TPD52L2 BHLHE40 MTMR14 SND1 ERI1 THUMPD3 SMG8 OSMR LARP1
EIF3D ZNF230 ARHGAP39 DNMT1 NOTCH2NLB ARHGAP19 TOMM22 VPS33A TIMMDC1 MDM4 SMG7 COX16 UBE4A FEM1A ETFDH C4orf46 ARFGEF2 TRIM37 TTLL1 CD300A PRPF3 CNOT4 CCDC22 AMOTL2 CCDC187
SKA2 RIPPLY2 PRR11 ZNF527 PRKG1 GATB CAPNS1 ASXL2 PJA1 SPINDOC SEMA6D PYROXD1 SELENBP1 ZNF335 ZFP14 TP53BP1 SLC25A23 RHBDD3 ILF3 EWSR1 FOXB1 ACCS TMPRSS9 PAX6 PML
GABPB2 DHDDS ZNF233 MTURN GCLC ASGR2 ZNF571 ZNF540 SPACA6 UBE2B CDKL3 ZNF254 NDUFS7 ZNF182 SPACA5 DHPS DDX18 SLC25A53 ZNF286A FBXL19 YIF1A UBQLN1 PRKCSH HNRNPF ODAD3
TLCD1 NEK8 UBL7 SLC33A1 MGST2 CHD8 PLPPR2 LRRK1 LCK MATCAP2 ARHGAP5 ANLN EFNA1 LRRC59 HES4 DOLPP1 STX16 SLC37A4 CCDC97 RRM2 POLDIP3 HEXIM1 DYNC2I2 ZNF850 ZSCAN22
KMT2B NES BMS1 SNRPD3 HIPK1 GUCD1 RIMKLB POLR3B HPSE HARS2 HARS1 ADD3 NOP16 NFYC HIGD2A ARSA APOLD1 MORN4 EDEM2 SLC67A1 GSE1 SLC35E2B RFFL RAB5A EFHB
STRA6 VTA1 NMBR METTL13 DNAJB12 ZBTB26 GTF2H4 ZSWIM3 FKBP5 ALDOA ACTA2 ACOT8 DOC2A PPM1L SOX8 LMF1 POFUT3 TEFM KIAA0513 CHEK1 ZNF219 TRAF4 SURF4 LIMA1 ZNF461
LRATD2 ZNF484 DLAT ACTN2 RNF121 LOC100133315 DCLRE1B ATXN2L AP4B1 TXN2 CZIB CRELD1 CNOT2 GGT5 FAM20C ATP6V0E1 ZNF576 TAF6L LGR6 IRGQ SNRPB SHPRH ZNF567 H4C8 UBE2V2
DEPP1 ZBTB18 CPPED1 STS SNAPC5 PUDP ERFL RFC5 PANK1 CCDC88A BAG6 TXLNG PRICKLE4 LUC7L3 SERTAD4 RPL36AL RAB11A MGAT2 MARCHF8 DNM1L ABCB10 KMT2D GNB2 DRG1 PKM
BICC1 FAM131C VMA21 RAMAC GABPB1 FAM227B DTWD1 SPRED1 PPP2R5E TOR1AIP1 LRRC2 C1QL3 OCIAD1 LGALS8 BZW2 ZCCHC24 HEXA COL13A1 PRKAR1A SEMA4F REXO4 NUP155 HSPE1-MOB4 HSPE1 HSPD1
COL27A1 CD55 MSTO1 TIMM50 SARS2 MRPS12 CD300C UCK1 SMG1 RBBP5 PLD3 NDUFS3 KBTBD4 HOXC6 C19orf47 SETD5 NOTCH2 FAM124A PTP4A2 HOOK1 LOC112694756 DBNDD1 RAB27B PRELID2 SKIDA1
NAB1 PPM1D IGDCC4 CHUK UBE2I TMEM222 RBM42 CBLL1 BCKDHB ZNF350 TLE3 PUM1 EPS8L1 ZNF48 UBOX5 SPSB1 SLC35H1 FASTKD5 SEC23B RPL37 PPP1R3F PITX1 DLD CHD1 ZKSCAN2
SLC25A37 GXYLT1 SPATA17 GPATCH2 FKBPL ZMYM5 YTHDF2 TTC21B SLC2A1 TRDMT1 TANK NTNG2 SLC15A1 MYO3A CCDC59 ARPIN-AP3S2 ARPIN SOX4 NUDCD3 IPO13 GRK6 GPRC5C GPHRB GPATCH1 SRP54
MLLT11 CDC42SE1 ZNF585B NDUFA2 LAMP1 IK RBM8A PPOX FAM168A UBE2Z SLCO2A1 PLXNB1 MYL6 LRFN1 NIPA2 MRPS35 DDAH1 NFE2L1 FUS CKLF-CMTM1 CKLF ADCY3 SRP68 SLC12A2 MCL1
TMEM72 TESK1 SSC5D PDE7A MAST2 ZBTB17 SGMS2 GARIN5A EMC10 PDE4D MANBAL CNKSR3 ANK2 TIMM17A SPPL2B PIF1 MESP1 LSM7 UBR4 RFC2 MN1 KCNK5 HOXC5 TAPBP RASGRP3
PEAR1 FHIP1B FAM120B COL6A2 REPIN1 MYBBP1A HACD2 ERBB3 EFNA3 COA3 CNTD1 ATG101 SPNS1 PHOSPHO2 NOTCH2NLA GID4 CFAP210 ATPAF2 ARAP1 AP3S2 BBS12 TAF15 STX18 RSPH4A POC1B-GALNT4
MPND HNRNPA2B1 GPKOW EMD CHRFAM7A CBX3 ZBED3 SYNCRIP PRDM2 DUSP10 ZNF827 UCHL5 TM9SF4 RO60 KDM3A BICRAL ZNF503 RNF6 NID1 MTO1 JDP2 DCUN1D4 TGFBRAP1 SRGAP3 PSMD8
KDM1A DLC1 ZBTB40 XKR9 LACTB2 ZNF221 SRFBP1 RMND1 DCPH1 RHEBL1 PAN3 NOL7 CLPTM1 NCSTN COPA KCTD7 RPL5 ITFG2 GALR1 EIF2D CCN1 HMBOX1 TSPAN11 SAP130 MAP4
IFRD1 GTF2H2C_2 GTF2H2C ZFP62 YKT6 MICB GSTA4 EPS15 CHD3 TXLNB MAN2C1 KLHL32 CDC73 ZNRF3 TBC1D1 RTEL1 NME2 MRPS21 KDM5C ZNF780A RNPS1 NME1-NME2 NME1 ZNF561 TUBGCP3

Factor: ZNF18 (zinc finger protein 18)
